Organism: Homo sapiens
Source: Harmonizome dataset GeneSigDB Published Gene Signatures
Set type: PubMedID
Association: gene-PubMedID associations by PubMedID of publication reporting gene signature
Measurement: association by data aggregation

Genes (832):
FRMD4A, ELOVL2, AGR2, RDH13, BCOR, SERPINE2, SYNE4, ASXL1, EXT1, DSC3, SOX7, NUDT15, MYEF2, RIOK3, CEP350, TCAF1, RIPK4, SFMBT2, NSFL1C, PTPN2, RIPOR3, RNF103, ASTN2, FBRSL1, MYB,
ULK1, NAV2, IQSEC1, ANXA2P2, TGFA, GGA1, PGR, MBNL2, PARP4P2, DSG2, PPP4R1, CARD6, ESYT2, VPS72, PLS3, PKP2, SPTLC2, IL18, STAMBPL1, TOX2, ATP1B3, RALGPS1, RUNX3, LZTR1, ANXA4,
ORMDL1, HOTAIRM1, TRIM22, WWTR1, SAMD9, SCHIP1, LUC7L3, HLA-E, MACO1, CCNYL1, TMEM154, GP1BB, LAMC2, GARNL3, KLF5, LURAP1L, MCCC2, COL8A1, NAB1, KLHDC9, ZMIZ1, ZBTB38, SOAT1, MIF4GD, TTC6,
IFI27, LNX1, FAP, SBK1, ESR1, CCNA1, LOXL2, FOXA1, ITGB1, AKR1C3, CCDC28A, REXO2, ZC3H12C, C14orf132, MBP, FERMT1, CFD, KIAA0040, CRNKL1, HECTD4, CAVIN3, AGAP1, KDELR2, HMG20B, LRP3,
GABRE, ATP6AP1, GJC1, TSPAN13, LY6K, ADA, EMP3, PALM2AKAP2, NUP50, PCP4, TMEM268, GPRC5C, SLC35A1, IVD, UBR5, COL4A1, TNFRSF10D, MAP4K4, CCDC80, IL7R, ZNF74, CDK6, SRPX2, ZBTB42, NDUFS8,
EGFR, SEC16A, ZNF398, PI3, HRCT1, DAAM1, CLIC4, TTC39A, PLAT, ARPC2, PGGT1B, LARP4B, CREB3L1, ATP8B1, BCL2, ANXA1, CNNM3, COPS8, MAPK9, LMCD1, SERINC4, CRIPT, SFN, POMT1, ETS1,
TRIM29, TGFBI, PXDC1, GAS1, WDR1, CTNND2, LUZP1, DUOX1, AKR1B1, RHBDF1, ABCG1, S100A2, BTN3A3, GART, MME, KCTD15, RABEP2, STRADA, TSPAN15, AKR1B10, GAPVD1, ETF1, NFAT5, HP1BP3, HOXA3,
INHBA, SPX, ADGRE5, RBM7, CYB561, ZDHHC8BP, SNED1, ARHGAP5, C3, SYCP2, TOB1, ZDHHC2, PATZ1, RAB17, AMD1, VPS37C, ATP6V0E2, GALNT6, GM2A, KLK5, CCND1, ARFIP2, CSNK1D, PRRT3, HK2,
MDFIC, HMGCS2, PTPRM, CRK, MT1X, ETS2, ASB8, SLC37A1, HIF1A, GAB2, IGFBP6, NME3, GJB3, CFI, FAS, BNC1, EREG, CIRBP, ABCD3, MIR22HG, TLE4, RHOB, CD58, CFL2, CTXN1,
CXXC5, NPDC1, USP3, GNAL, MTCL2, MT1H, CXCL1, DPYD, RSPH1, FKBP1A, CYLD, SIDT1, CD109, KLK10, ARID2, NLK, DENND4B, SLPI, EVA1C, STARD10, ELK3, C1S, SLC16A1, HPX, C1R,
PLCXD1, HYPK, IFIT3, ANKH, MT1F, KRT6B, AKR1C2, SHTN1, CRYBG1, STING1, RGL2, MDH1, PRR14, NT5E, SMAD3, MYL12A, AVL9, CASP4, CMPK1, ZNF12, RAB40C, FZD4, OSMR, PI4KAP2, SNAI2,
CD59, ICAM1, KIRREL1, ZNF518A, SHANK2, INPP1, ZFYVE16, ENTR1, GFOD1, CRLF3, UPP1, PKN2, APOL6, RNF145, CFLAR, CYB5R3, KLRG2, ITGA1, LIPG, TJP3, GNA15, DNAJB4, STK17A, DCBLD1, KRT16,
PPFIA1, SLC24A3, SPTBN1, DIPK1A, MB21D2, POGZ, SMARCC2, CHST3, CRACD, CAPN9, PPP2CA, KAT6B, CISH, GGA3, FAM234B, HPN, SACK1D, ENPP1, EVA1A, MED13, NUCB2, AGPS, LINC00312, RAD9A, ISG20,
CDH3, TFF3, ST3GAL6, MYO6, ALDH3A2, PNLIPRP3, STRBP, ANXA8, SPMIP5, PRRC2C, NDFIP2, SMARCC1, MDM4, MARS1, DSE, DEPP1, ELAPOR1, RAB3D, XBP1, SCPEP1, MPZL1, SGK1, PIK3CD, ABHD12, TGFBR2,
C17orf58, RFLNB, CRYAB, PRNP, EHBP1, CNOT2, HRH1, MT2A, NRP1, OSBPL3, KLHL22, ANXA3, CHMP1B, SVIL, MAML2, CCDC82, PRLR, RGCC, CACNB3, PLSCR1, SCYL3, PTPRF, GPD1L, KRT19, PGM2,
AR, EMP2, BICD2, ATP2C2, CDCP1, TWSG1, IRX1, ATP1A1, TBC1D16, LIN7A, NKAIN1, PPP1R14C, CCDC88A, MGRN1, FOXQ1, TFF1, LONRF2, DEPTOR, LRRK1, IGF2BP2, HEXD, ANXA2, ELL2, MEGF9, TESMIN,
TRIL, PLAU, IL20RB, RHPN1, SOX13, IGFBP4, YBX1, TAP2, VIPR1, ZFAND3, FRS2, ZBTB16, ITPRID2, TM2D1, CDC42EP3, CDC42SE1, SACK1A, USP7, LRRN1, SH3KBP1, EPHA2, SLC25A37, PRSS12, ERGIC1, FSCN1,
C14orf119, GBP1, CXCL3, S100A10, IRS2, MMP14, PCK2, MXRA8, GPSM2, LAMB3, TESK1, TNFAIP3, TBPL1, TNRC18, BTG3, BICC1, MTMR2, BMP1, ZNF467, PKP4, DGKA, CACNA1D, SFRP1, KRT6A, LAMA3,
ARF3, CSNK2A2, ITM2C, GALNT2, GLIPR1, DNAJC1, ETNK2, NACA, INHBB, ATP10D, IFNGR1, ZSWIM8, RUBCN, OSBPL9, UBASH3B, DDAH2, LAMC1, TUBB6, TLE3, IFI16, GNG12, LARGE1, KIFC2, CIBAR1P1, CEBPD,
MAPT, SIRPA, FGFBP1, IQCE, F2RL1, KRT5, TBX3, KIAA0232, AKT3, BTN3A2, THSD4, ANTXR1, TMBIM6, SLC25A44, PDGFC, TBC1D30, TGFB3, BCAS1, SRPX, ICA1, ASH1L, SRRM2, MTERF2, KAT6A, ACVR1B,
P4HTM, CERS2, HSD17B11, ADD3, IL1RAP, TBC1D1, MFGE8, SYNGR2, DST, ITGA6, TWIST2, SNX27, EPS8L1, PI4KA, CLMP, ADORA2B, CAVIN1, UBE2E3, MMADHC, ATXN7L3B, CA12, KPNA1, KIF12, SLC38A1, BIN1,
COTL1, HTRA1, RBFOX2, TMEM80, SLC7A8, PBX1, STAT4, YBX3, KATNIP, B3GNT5, TRIP10, NMI, TNFAIP8, TRAPPC9, GPM6B, GBP3, RGS20, ADRB2, PDP1, ADGRB2, TADA2B, CORO1C, DMD, KLF2, PRKD3,
IL1A, ANKRD13D, GRAMD4, RBAK, ABCA3, RRAS2, SEPTIN10P1, UAP1L1, BMAL2, CCT6A2P, SECISBP2, SPRY2, SLC44A4, TTC9, FGFR4, FKBP4, GPX1P1, TMED5, MSN, PERP, PLA2G4A, CAMTA1, SPATA2L, TRIM3, DLG3,
NDEL1, CALD1, PHLDB2, KDM4B, GPR160, CYBC1, ARHGEF26, SLC2A10, LFNG, TTC3, CFB, DOCK5, GSTP1, SLC9A6, ZNF704, SAA1, BLNK, YES1, FUS, GAMT, MAGED2, RGS2, PAGR1, TUBA4A, SERPINB2,
RBMS1, P3H2, RALBP1, FBLIM1, PREX1, DNAJA4, EMP1, PPP1R16A, F3, FTX, HID1, PM20D2, MYCN, DHRS13, YAP1, NNMT, SPDEF, DIP2C, CERS6, TLR2, DDX42, ARHGAP23, SLC26A11, POLE, CACNA2D2,
VAMP3, BIRC3, FMNL2, THUMPD1, IGF2BP3, TRMT6, SMIM14, MYO5B, USP42, NR3C1, OXR1, PTK7, JUP, ADNP, ZNF444, SLC16A6, AXL, CTSC, ADM, ANXA9, CADM1, GTF3C1, PYCR1, BAZ2A, AFF3,
GNAI1, SLC38A10, RETSAT, SPATA20, IL15, RAC2, RND1, TGIF2, CCDC117, GSE1, TENT5C, KDM7A, TBL1X, ZNF24, DACH1, GLUD1, DSG3, CXCL2, SNX7, CACFD1, DUSP8, OGFRL1, ERBB3, SLC4A8, CANT1,
F7, CHN2, CLSTN2, PPP2R2C, MED13L, NFE2L2, SLC6A15, FSTL1, SNORA11, C9orf152, CYBRD1, ESRP2, EVL, MYO1B, ABHD11, FRMD6, ANKRD30A, NXN, BPTF, PDZK1IP1, RND3, INTS15, RALB, KIF1B, HMGA2,
LOX, SEL1L3, EIF3B, TC2N, PHLDA1, FZD6, CLIP4, CSRNP2, WFS1, SH3D19, TCEAL9, RORA, ZFTRAF1, MT1G, FOSL1, PTGS2, PLEKHH1, MGAT4A, HIP1R, CAMSAP3, SERPINB5, CHTOP, ONECUT2, CREB3L4, FGF2,
IRGQ, RHOH, SLC27A3, SLC1A3, PSMB8, TKT, IFI44, CBR1, KRT15, RBMS3, DOP1B, ANXA6, REEP5, LYN, MLPH, DEGS2, MAP7D3, B2M, WLS, CAV2, HOXA5, ZNF296, ACTN1, TOMM70, PSAT1,
FNDC3B, SP100, STAT3, UBN1, FST, ZNF703, DENND1A, FXYD5, NABP1, CD44, MT1M, SOX12, SPATS2L, NHERF1, TAPT1, GATA3, RSAD1, SKAP2, CDC50A, TRPS1, COL4A2, LLGL2, RGL1, TNIP1, SCUBE2,
SLC49A4, ZMYND11, FHL1, KRT14, RAB11FIP3, GARS1, MET, ITGA3, TP63, HOXA1, MBNL1, IGFBP7, NAMPTP1, SRI, ADCY6, FAM110B, DCTD, ARAP3, HNRNPA2B1, SFI1, NUDT4, GPX8, CACYBP, DNALI1, JAG1,
CDH13, GOLT1A, SLC1A4, SMCHD1, KLHL29, CD14, GSPT1, TMEM229B, VSNL1, TMEM245, CAV1, FAM171A1, SIDT2, SLC25A29, CASP1, HNRNPD, RALGAPA1, SH3GLB1, RUSC1, ERAP2, MYO1E, SH3GLB2, PSMB9, GTF2B, DCBLD2,
FDFT1, GGCT, ARFGEF3, MICALL1, INPP5J, PLXNA3, LARP6

Set: 16288205-GeneTable2
Study: PMID:16288205
Link: http://genesigdb.org/genesigdb/signaturedetail.jsp?signatureId=16288205-GeneTable2
